Organism: Rattus norvegicus
Source: miEAA, GO Annotations indirect mature

microRNAs (1):
- rno-miR-27a-5p

microRNA set: negative regulation of lipid storage (GO:0010888)
